Organism: Drosophila melanogaster
Source: Alliance of Genome Resources curated wild-type expression

Genes expressed here (2):
- CG42458 (uncharacterized protein): (adult stage, in situ reporter) PMID:33149298; (adult stage, in situ reporter) PMID:29909983
- ap (apterous): (adult stage, in situ reporter) PMID:18403201

Structure: transmedullary Y neuron TmY8
Transmedullary Y wide-field neuron that terminates with bleb-type arborizations in lobula layers 4 and 5, and in lobula plate layers 1 and 3. It displays bleb-type arborizations in medulla layers M6 and M10, and has fine arborizations in medulla layers M1, M2, M4, M5 and M6 (Morante and Desplan, 2008; Fischbach and Dittrich, 1989). It is cholinergic (Konstantinides et al., 2022).
Identifier: FBbt:00003826
Synonyms: TmY8
Parent terms: is a transmedullary Y neuron; is a Notch ON hemilineage secondary neuron; is a adult cholinergic neuron; is a optic lobe wide-field columnar neuron
